Formation of TC-NER Pre-Incision Complex
Homo sapiens, Harmonizome dataset Reactome Pathways 2024

Link: https://reactome.org/PathwayBrowser/#/R-HSA-6781823
Set type: pathway
Association: protein-pathway associations from curated pathways
Measurement: association by literature curation

Genes (51):
- AQR (aquarius intron-binding spliceosomal factor)
- CCNH (cyclin H)
- CDK7 (cyclin dependent kinase 7)
- COPS2 (COP9 signalosome subunit 2)
- COPS3 (COP9 signalosome subunit 3)
- COPS4 (COP9 signalosome subunit 4)
- COPS5 (COP9 signalosome subunit 5)
- COPS6 (COP9 signalosome subunit 6)
- COPS7A (COP9 signalosome subunit 7A)
- COPS7B (COP9 signalosome subunit 7B)
- COPS8 (COP9 signalosome subunit 8)
- CUL4A (cullin 4A)
- CUL4B (cullin 4B)
- DDB1 (damage specific DNA binding protein 1)
- ERCC2 (ERCC excision repair 2, TFIIH core complex helicase subunit)
- ERCC3 (ERCC excision repair 3, TFIIH core complex helicase subunit)
- ERCC6 (ERCC excision repair 6, chromatin remodeling factor)
- ERCC8 (ERCC excision repair 8, CSA ubiquitin ligase complex subunit)
- GPS1 (G protein pathway suppressor 1)
- GTF2H1 (general transcription factor IIH subunit 1)
- GTF2H2 (general transcription factor IIH subunit 2)
- GTF2H3 (general transcription factor IIH subunit 3)
- GTF2H4 (general transcription factor IIH subunit 4)
- GTF2H5 (general transcription factor IIH subunit 5)
- ISY1 (ISY1 spliceosome associated protein)
- MNAT1 (MNAT1 component of CDK activating kinase)
- POLR2A (RNA polymerase II subunit A)
- POLR2B (RNA polymerase II subunit B)
- POLR2C (RNA polymerase II subunit C)
- POLR2D (RNA polymerase II subunit D)
- POLR2E (RNA polymerase II, I and III subunit E)
- POLR2F (RNA polymerase II, I and III subunit F)
- POLR2G (RNA polymerase II subunit G)
- POLR2H (RNA polymerase II, I and III subunit H)
- POLR2I (RNA polymerase II subunit I)
- POLR2J (RNA polymerase II subunit J)
- POLR2K (RNA polymerase II, I and III subunit K)
- POLR2L (RNA polymerase II, I and III subunit L)
- PPIE (peptidylprolyl isomerase E)
- PRPF19 (pre-mRNA processing factor 19)
- RBX1 (ring-box 1)
- RPS27A (ribosomal protein S27a)
- TCEA1 (transcription elongation factor A1)
- UBA52 (ubiquitin A-52 residue ribosomal protein fusion product 1)
- UBB (ubiquitin B)
- UBC (ubiquitin C)
- USP7 (ubiquitin specific peptidase 7)
- UVSSA (UV stimulated scaffold protein A)
- XAB2 (XPA binding protein 2)
- XPA (XPA, DNA damage recognition and repair factor)
- ZNF830 (zinc finger protein 830)
